# Nicotine Action Pathway

Organism: Homo sapiens
Source: SMPDB, Enrichment Map gene sets

Genes (37):
- ADRA1A (adrenoceptor alpha 1A)
- AOX1 (aldehyde oxidase 1)
- ATP1A1 (ATPase Na+/K+ transporting subunit alpha 1)
- ATP1A2 (ATPase Na+/K+ transporting subunit alpha 2)
- ATP1A3 (ATPase Na+/K+ transporting subunit alpha 3)
- ATP1A4 (ATPase Na+/K+ transporting subunit alpha 4)
- ATP1B1 (ATPase Na+/K+ transporting subunit beta 1)
- ATP1B2 (ATPase Na+/K+ transporting subunit beta 2)
- ATP1B3 (ATPase Na+/K+ transporting subunit beta 3)
- ATP1B4 (ATPase Na+/K+ transporting family member beta 4)
- CACNA1A (calcium voltage-gated channel subunit alpha1 A)
- CACNA2D2 (calcium voltage-gated channel auxiliary subunit alpha2delta 2)
- CACNB1 (calcium voltage-gated channel auxiliary subunit beta 1)
- CHRNA3 (cholinergic receptor nicotinic alpha 3 subunit)
- CHRNA4 (cholinergic receptor nicotinic alpha 4 subunit)
- CHRNB2 (cholinergic receptor nicotinic beta 2 subunit)
- CYP2A6 (cytochrome P450 family 2 subfamily A member 6)
- CYP2B6 (cytochrome P450 family 2 subfamily B member 6)
- DRD1 (dopamine receptor D1)
- FMO3 (flavin containing dimethylaniline monoxygenase 3)
- FXYD2 (FXYD domain containing ion transport regulator 2)
- GRIN1 (glutamate ionotropic receptor NMDA type subunit 1)
- GRIN2A (glutamate ionotropic receptor NMDA type subunit 2A)
- GRIN3A (glutamate ionotropic receptor NMDA type subunit 3A)
- HTR1A (5-hydroxytryptamine receptor 1A)
- KCND2 (potassium voltage-gated channel subfamily D member 2)
- KCNIP2 (potassium voltage-gated channel interacting protein 2)
- OPRM1 (opioid receptor mu 1)
- PCSK2 (proprotein convertase subtilisin/kexin type 2)
- POMC (proopiomelanocortin)
- SCN10A (sodium voltage-gated channel alpha subunit 10)
- SCN1B (sodium voltage-gated channel beta subunit 1)
- SLC6A2 (solute carrier family 6 member 2)
- SLC6A3 (solute carrier family 6 member 3)
- SLC6A4 (solute carrier family 6 member 4)
- UGT1A4 (UDP glucuronosyltransferase family 1 member A4)
- UGT1A9 (UDP glucuronosyltransferase family 1 member A9)

Identifier: SMP0000431
